Relations of Homo sapiens NSD1 in curated interaction databases, through Pathway Commons

NSD1 interacts with AFF1 (BioGRID) [PMID 21030982]; AGR2 (IntAct/BioGRID) [PMID 32296183]; ANOS1 (BioGRID) [PMID 33961781]; APEX1 (BioGRID) [PMID 34079125]; AR (BioGRID/HPRD) [PMID 11266437, 11509567, 23975195]; ASF1A (BioGRID) [PMID 34079125]; ATRX (BioGRID) [PMID 24412544]; BRD3 (BioGRID) [PMID 30554943]; CBX3 (BioGRID) [PMID 34079125]; CCDC125 (IntAct/BioGRID) [PMID 32296183]; CEACAM16 (BioGRID) [PMID 33961781]; CENPA (BioGRID) [PMID 34079125]; COIL (BioGRID) [PMID 34079125]; CUL4B (BioGRID) [PMID 24292684]; CYSRT1 (IntAct/BioGRID) [PMID 32296183]; DHX40 (BioGRID) [PMID 34079125]; ESR1 (IntAct/BioGRID/HPRD) [PMID 9628876, 23975195, 31527615]; ESR2 (BioGRID) [PMID 29509190]; ESRRA (BioGRID) [PMID 23975195]; GAR1 (IntAct/BioGRID) [PMID 26496610]; H1-2 (IntAct/BioGRID) [PMID 24412544, 30021884]; H1-3 (BioGRID) [PMID 24412544]; H1-4 (IntAct/BioGRID) [PMID 30021884]; H1-5 (BioGRID) [PMID 24412544]; H2AZ1 (BioGRID) [PMID 35271311].
NSD1 interacts with H2BC10 (BioGRID) [PMID 34079125]; H2BC21 (IntAct/BioGRID) [PMID 30021884, 35271311]; H2BC4 (BioGRID) [PMID 34079125]; H2BC6 (BioGRID) [PMID 34079125]; H2BC7 (BioGRID) [PMID 34079125]; H2BC8 (BioGRID) [PMID 34079125]; H2BC9 (IntAct/BioGRID) [PMID 30021884]; H3-3A (BioGRID) [PMID 36089195]; H3-3B (BioGRID) [PMID 36089195]; H3-4 (BioGRID) [PMID 24412544]; H3C1 (BioGRID) [PMID 25494638, 26912663, 34079125, 36089195]; H3C10 (BioGRID) [PMID 25494638, 26912663, 34079125, 36089195]; H3C11 (BioGRID) [PMID 25494638, 26912663, 34079125, 36089195]; H3C12 (BioGRID) [PMID 25494638, 26912663, 34079125, 36089195]; H3C2 (BioGRID) [PMID 25494638, 26912663, 34079125, 36089195]; H3C3 (BioGRID) [PMID 25494638, 26912663, 34079125, 36089195]; H3C4 (BioGRID) [PMID 25494638, 26912663, 34079125, 36089195]; H3C6 (BioGRID) [PMID 25494638, 26912663, 34079125, 36089195]; H3C7 (BioGRID) [PMID 25494638, 26912663, 34079125, 36089195]; H3C8 (BioGRID) [PMID 25494638, 26912663, 34079125, 36089195]; H4C1 (BioGRID) [PMID 21806967, 24412544, 25494638, 30804502]; H4C11 (BioGRID) [PMID 21806967, 24412544, 25494638, 30804502]; H4C12 (BioGRID) [PMID 21806967, 24412544, 25494638, 30804502]; H4C13 (BioGRID) [PMID 21806967, 24412544, 25494638, 30804502]; H4C14 (BioGRID) [PMID 21806967, 24412544, 25494638, 30804502].
NSD1 interacts with H4C15 (BioGRID) [PMID 21806967, 24412544, 25494638, 30804502]; H4C16 (BioGRID) [PMID 21806967, 24412544, 25494638, 30804502]; H4C2 (BioGRID) [PMID 21806967, 24412544, 25494638, 30804502]; H4C3 (BioGRID) [PMID 21806967, 24412544, 25494638, 30804502]; H4C4 (BioGRID) [PMID 21806967, 24412544, 25494638, 30804502]; H4C5 (BioGRID) [PMID 21806967, 24412544, 25494638, 30804502]; H4C6 (BioGRID) [PMID 21806967, 24412544, 25494638, 30804502]; H4C8 (BioGRID) [PMID 21806967, 24412544, 25494638, 30804502]; H4C9 (BioGRID) [PMID 21806967, 24412544, 25494638, 30804502]; HMGA1 (IntAct/BioGRID) [PMID 30021884]; HNF4G (BioGRID) [PMID 23975195]; ILF3 (BioGRID) [PMID 33961781]; KIF23 (BioGRID) [PMID 31586073]; KRTAP6-2 (IntAct/BioGRID) [PMID 32296183]; LARP7 (BioGRID) [PMID 33961781]; LMNA (BioGRID) [PMID 34079125]; MAGEB2 (BioGRID) [PMID 33961781]; MDC1 (IntAct/BioGRID) [PMID 29656893]; MDFI (IntAct/BioGRID) [PMID 32296183]; MECP2 (IntAct/BioGRID) [PMID 28514442, 33961781]; NIFK (BioGRID) [PMID 34079125]; NOP56 (BioGRID) [PMID 34079125]; NPM1 (BioGRID) [PMID 23975195, 35271311]; NR2E1 (BioGRID) [PMID 23975195]; NR2F1 (BioGRID) [PMID 23975195].
NSD1 interacts with NR2F2 (BioGRID) [PMID 23975195]; NR2F6 (BioGRID) [PMID 23975195]; NR5A2 (BioGRID) [PMID 23975195]; NR6A1 (BioGRID) [PMID 23975195]; NTRK3 (BioGRID) [PMID 24034695]; NUP43 (BioGRID) [PMID 37689310]; NUP50 (BioGRID) [PMID 34079125]; PABPC1 (IntAct/BioGRID) [PMID 30021884]; PARP1 (BioGRID) [PMID 34079125]; PML (BioGRID) [PMID 23975195]; POLR1E (BioGRID) [PMID 34079125]; POLR1G (BioGRID) [PMID 34079125]; POLR2A (BioGRID) [PMID 25193115]; PPARG (BioGRID) [PMID 23975195]; RARA (BioGRID/HPRD) [PMID 9628876, 23975195, 35271311]; RELA (IntAct/DIP/BioGRID) [PMID 20080798]; RIGI (BioGRID) [PMID 32513696]; RORA (BioGRID) [PMID 23975195]; RORB (BioGRID) [PMID 23975195]; RPL23A (BioGRID) [PMID 33961781]; RPL23AP32 (BioGRID) [PMID 33961781]; RPL31 (BioGRID) [PMID 34079125]; RPL36 (BioGRID) [PMID 33961781]; RPL4 (BioGRID) [PMID 33961781]; RSL1D1 (BioGRID) [PMID 33961781].
NSD1 interacts with RXRA (BioGRID/HPRD) [PMID 9628876, 23975195]; SIRT7 (BioGRID) [PMID 22586326]; SLFN11 (BioGRID) [PMID 33536335]; SNORD3A (BioGRID) [PMID 24412544]; SOX2 (BioGRID) [PMID 28794006]; TERF2IP (BioGRID) [PMID 34079125]; THRA (HPRD) [PMID 9628876]; THRB (BioGRID) [PMID 23975195]; TIPARP (BioGRID) [PMID 35439318]; TNFRSF21 (BioGRID) [PMID 15623156]; TOP3B (BioGRID) [PMID 35748872]; TRIM25 (BioGRID) [PMID 29117863]; USP7 (BioGRID) [PMID 36243803]; VDR (BioGRID) [PMID 23975195]; VIRMA (BioGRID) [PMID 29507755]; YTHDC1 (IntAct/BioGRID) [PMID 30021884]; ZBTB48 (IntAct/BioGRID) [PMID 28514442, 33961781]; ZFY (IntAct/BioGRID) [PMID 28514442, 33961781]; ZNF330 (BioGRID) [PMID 34079125]; ZNF467 (BioGRID) [PMID 33961781]; ZNF496 (BioGRID/HPRD) [PMID 15169884]; ZNF653 (BioGRID) [PMID 33961781]; ZNF692 (IntAct/BioGRID) [PMID 28514442, 33961781].